Organism: Homo sapiens
Source: Harmonizome dataset COSMIC Cell Line Gene CNV Profiles
Set type: cell line
Association: gene-cell line associations by copy number variation of gene across cell lines
Measurement: copy number variation by microarray

High copy number (17):
- GSDMA (gasdermin A)
- LRRC3C (leucine rich repeat containing 3C)
- ORMDL3 (ORMDL sphingolipid biosynthesis regulator 3)
- GSDMB (gasdermin B)
- CDK12 (cyclin dependent kinase 12)
- ZPBP2 (zona pellucida binding protein 2)
- NEUROD2 (neuronal differentiation 2)
- PPP1R1B (protein phosphatase 1 regulatory inhibitor subunit 1B)
- STARD3 (StAR related lipid transfer domain containing 3)
- PNMT (phenylethanolamine N-methyltransferase)
- TCAP (titin-cap)
- MIR4728 (microRNA 4728)
- PGAP3 (post-GPI attachment to proteins phospholipase 3)
- MIEN1 (migration and invasion enhancer 1)
- ERBB2 (erb-b2 receptor tyrosine kinase 2)
- GRB7 (growth factor receptor bound protein 7)
- IKZF3 (IKAROS family zinc finger 3)

Low copy number (4):
- PHF3 (PHD finger protein 3)
- EYS (EGF-like photoreceptor maintenance factor)
- CFHR3 (complement factor H related 3)
- CFHR1 (complement factor H related 1)

Gene set: BB65-RCC
